# prenyltransferase activity

Organism: Gallus gallus
Source: Gene Ontology annotations
Aspect: molecular function
Evidence codes: IBA biological aspect of ancestor; IEA electronic annotation; ISS sequence or structural similarity

Catalysis of the transfer of a prenyl group from one compound (donor) to another (acceptor).

Genes annotated directly (3):
- DHDDS (dehydrodolichyl diphosphate synthase subunit): contributes to, IEA
- NUS1 (NUS1 dehydrodolichyl diphosphate synthase subunit): contributes to, IEA | enables, IEA
- UBIAD1 (UbiA prenyltransferase domain containing 1): enables, IEA; ISS; IBA

Genes annotated directly: enables, IEA (10):
FNTA COQ2 FDPS PTAR1 PDSS2 PLEKHM2 PDSS1 FNTB GGPS1 COX10

Further genes annotated to more specific terms (3):
- FDFT1 (farnesyl-diphosphate farnesyltransferase 1)
- PGGT1B (protein geranylgeranyltransferase type I subunit beta)
- RABGGTB (Rab geranylgeranyltransferase beta subunit)

Identifier: GO:0004659
Parent terms: is a transferase activity, transferring alkyl or aryl (other than methyl) groups
Child terms with annotated genes: protein prenyltransferase activity (5); 4-hydroxybenzoate polyprenyltransferase activity (3); protoheme IX farnesyltransferase activity (1); squalene synthase [NAD(P)H] activity (1); prenyl diphosphate synthase activity (5); menadiol geranylgeranyltransferase activity (1)
